Pathway: Peroxisomal protein import
Species: Rattus norvegicus
Database: Reactome, Enrichment Map gene sets
Identifier: R-RNO-9033241.1
Note: members projected from human orthologs

Genes (65):
Acaa1b, Acot1, Acot2, Acot3, Acot4, Acot5, Acot8, Acox1, Acox2, Acox3, Agps, Agxt, Amacr, Baat, Cat, Crat, Crot, Dao, Ddo, Decr2, Dhrs4, Ech1, Eci2, Ehhadh, Ephx2,
Gnpat, Gstk1, Hacl1, Hao1, Hao2, Hmgcl, Hsd17b4, Ide, Idh1, Lonp2, Mlycd, Mpv17, Nos2, Nudt19, Nudt7, Paox, Pecr, Pex1, Pex10, Pex12, Pex13, Pex14, Pex2, Pex26, Pex5,
Pex6, Pex7, Phyh, Pipox, Rps27a, Scp2, Slc27a2, Tysnd1, Ubb, Ubbl1, Ubc, Ube2d1, Ube2d2, Ube2d3, Zfand6
